Organism: Homo sapiens
Source: GTRD 20.06 (part 9 of 10)
Method: at least one ChIP-seq meta-cluster of the factor in the promoter, -1000 to +100 bp from the transcription start site

Bound genes, continued:
TRAF2, AC112176.1, TM2D3, CDYL2, ENSG00000276722, ITGA6, EAF1, ENSG00000267191, ADAMTSL4, ZMIZ2, HHAT, ENSG00000280607, CAP1, DDX19B, AC110760.1, AC093865.1, TOX4, PPARG, SMOC2, KCTD19, ARFGEF1-DT, BMP4, C12orf76, LINC00652, ENSG00000266904,
LMBR1L, PICALM, P3H3, CSTBP1, NFIB, NGRN, ENSG00000234636, AP1S2, AL445645.1, MIR4664, VPS35L, RPL13P5, NUTF2, USP15, KLHL12, TDRD7, NFE2, MKRN4P, DIS3L-AS1, AL627230.1, CLIC5, ALDH3B1, TMEM123, AC106875.2, MOB1B,
RPL21P117, NYAP1, RAB3B, GEN1, ZC3H4, ENSG00000279040, TMEM275, ADAMTS12, C17orf107, C1QTNF1-AS1, CBX1, LINC02052, ADAMTS7P4, PTPRE, PMS2CL, TSPO2, LINC01762, DACH1, ENSG00000217416, TMEM14C, ENSG00000275674, AC015726.2, PGD, LOC124904721, ENSG00000254442,
ENSG00000253852, C9orf40, HYCC1, LOC105372738, B3GALT4, IFT140, TPM2, ENSG00000251435, RBM15-AS1, IQCF2, RGS1, PLAAT5, LOC110467522, SMC5, SNORA24, NAF1, ZNF805, GCGR, MOB1A, KAT14, DHX33, MT1E, MIR4692, AP002383.2, SLF1,
SEPTIN7P2, KRTAP12-3, VNN1, SLC9B1, IGFBP7, MRRF, ZNF516, RNU1-5P, BTRC, MRPL46, AC009133.4, TTR, GDNF, CBR3-AS1, ENSG00000260148, LINC02541, AC090409.1, DAPK1, ENSG00000229664, BLACE, PLCE1, SMTN, SCML4, EDARADD, ELOVL2-AS1,
PRKCH, GIMAP2, DMRT2, ATOSB, ENSG00000253512, HOMER3, IMP3, CYP11A1, G6PD, PACC1, PER1, ITIH5, MBLAC1, AP001180.2, ASAH1, RGPD8, SPON2, DDX51, R3HDML, ENSG00000273171, LINC00838, ENSG00000253346, AC092332.1, NSMCE1-DT, SKIC8,
LOC729654, AC026469.1, ENSG00000228288, RFX2, NUDT11, VRK1, TUBB7P, PI4KB, C3orf52, AC087623.2, HEATR5A-DT, FAT4, AMMECR1, AC063976.1, MIR4773-2, TAF10, SNORD64, MIR762HG, MARK2P14, NACA3P, LINC01411, CYTH3, IL21R, HMGN1P12, PLPP1,
AL359317.1, DUSP2, MEGF9, CLEC2D, ARHGAP39, PHTF2, CLN3, NTNG1, MIR9-3HG, MAP3K12, HIVEP2, AC090358.1, TMEM8B, KBTBD2, AC018558.1, FAM120A, PLEC, ENSG00000242337, RPL10L, E2F6, CELF4, CBY1, BRD8, PUS7L, ABCC13,
ENSG00000280233, QSOX1, UBXN2B, RTF2, LOC107985122, CYP3A5, AC058791.1, ENSG00000250727, SORCS2, EXOC3L4, RNA5SP77, MAP4K4, WDR35, SGCB, SDCBP2, ENSG00000226942, TMEM218, CBL, SYNCRIPP1, FKBP1B, NDUFC2, ZFYVE21, ENSG00000231310, CADPS, AC022915.3,
CASTOR3P, H3P32, NFASC, KISS1R, MAPK10, FLJ30679, DERL2, ENSG00000254733, RPL26, ENSG00000266989, AC010542.5, SOWAHB, ENSG00000232916, GRID2IP, SCRN3, NAA80, RNU6-466P, PRAF2, ABCA4, LINC00466, COPS6, ENSG00000214301, MIR4434, ANKRD13C, ENSG00000248955,
PCYT1B, AP000944.1, IL10RA, ARHGEF39, AC016831.1, PRR20A, ENSG00000244300, RNVU1-6, ENSG00000228956, FAM242D, RNF150, KCNA5, SNORA21, CFAP77, ENSG00000176183, HTD2, ENSG00000215838, ENSG00000279717, PPIF, MYG1, GNAI3, NOA1, ITPR3, SGF29, CCDC9B,
JPT2, SPDEF, PHLDA1, INPP4A, ADGRV1, MICAL2, ENSG00000261832, YY1AP1, ENSG00000203761, PLK5, PRR4, AL671710.1, ENSG00000249669, TSC1, AC019349.1, MED29, NCR3, SOCS5, HCCS-DT, PLXNB2, UBALD1, TRAV8-2, LCN8, AL121782.1, CSF2RB,
ENSG00000197185, ANKRD20A3P, CCDC61, HNRNPDL, CELF6, TIGD7, INAVA, MIR8060, ENSG00000259060, HGFAC, ENSG00000254124, LOC124904039, CFAP96, TGM5, ENSG00000268267, RELN, ECPAS, DTD1-AS1, BSN, PDLIM1, ZFYVE1, DIPK1C, ENSG00000278822, TCF25, ENSG00000283686,
CIBAR2, LOC102723324, DCDC1, ZAR1, ZBED3-AS1, KEAP1, ENSG00000237170, AL136131.2, ZNF562, ENSG00000226864, TRIM4, ENSG00000269307, ZCCHC8, UBXN7, CCNP, UFSP1, DIAPH1-AS1, INTS6P1, HBP1, ARHGAP1, PFDN5, NOS2P4, AC098850.2, UHMK1, FLNB-AS1,
ALG1, CCNG1, ENSG00000258620, FOXN3-AS1, TRAV3, ENSG00000214283, ECHS1, AC138028.5, RGS10, GDF6, LETR1, AL355482.1, ENSG00000263884, ENSG00000258959, FYB2, ASL, ENSG00000237669, RIOX2, FADS1, TMCO1, REL, RPL10P12, KIF3C, PFPLP, CT62,
ISY1-RAB43, AC100872.2, SEC14L5, ZNF773, PREP, LAMC2, DENND11, PIP4K2C, ENSG00000205682, ZNF560, AC254633.1, LINC00970, RPL34P27, ZNF283, RNA5SP358, MISP, OR4K17, AP005482.3, EHD2, RC3H2, CHRNA5, CCDC122, LRRC37A6P, ATP13A3, PFKFB2,
SCAF11, AC126763.1, AC127029.2, GPC5-AS1, MILR1, BRD1, AC019257.2, METRN, KY, TBC1D32, TMEM63C, ENSG00000259707, NNMT, ASAP2, AC068724.1, LINC01091, PRORP, ENSG00000226881, DDX39B, SEC23A, GPALPP1, NAMPT-AS1, AL445685.1, ZBTB39, PIR,
PTPN11, PIK3AP1, NIP7, FAM153A, CPNE9, KNOP1, AP006621.1, ENSG00000268163, GNL3L, PVT1, ENSG00000223509, TAOK1, AP001160.2, ENPP6, RNU4-40P, SLITRK6, MEPCE, AC005486.1, TOLLIP, LINC00940, FAM149B1, C10orf67-AS1, ENSG00000111780, ZNF892, ABLIM2,
ENSG00000269037, TBR1, REX1BD, TVP23C, PDK2, MCMDC2, PDE1C, NAIF1, LOC101929408, KLHL25, PKD1L1, SNORA44, CCDC92B, PPP1R12A, KCNJ6, PSMA2, NPM1, CBFB, AC104785.1, SNORD116-6, INSR, WASL-DT, CEP120, ENSG00000279021, PPIAP46,
CLEC6A, CMC4, ENSG00000230105, MGAT5, ENSG00000279601, ENSG00000251461, RNF214, AP000347.2, RADX, NIPA2, PDLIM7, SNURF, HPS3, IGFBP6, CALD1, ENSG00000260249, TMED8, C3orf62, LINC00160, SNORD104, RGS2, LINC00114, RAB4B, ABCC8, CDH10,
BHLHA9, KRTAP4-6, TBC1D8-AS1, SPANXB1, USP6NL-AS1, DNAJC3, AC026124.1, ENSG00000227492, USP27X, ALKBH3, LINC02372, FERD3L, EFHD1, TPPP3, AC103724.3, ENSG00000237193, LACTB2-AS1, ZFP14, RNA5SP293, CC2D2B, EIF2AK1, TRAV8-3, ENSG00000254455, AC104411.1, ENSG00000257477,
PTK7, HEXIM2, ZNF566-AS1, RPL12P36, ENSG00000280221, PRR16, KRT40, EEFSEC, CRLF2, ENSG00000280135, ZNF542P, MINDY2-DT, ENSG00000238287, TAF4B, ENSG00000233613, PUS1, AGO4, TBX10, ENSG00000256464, RNF25, C1orf216, DLG5, NFAT5, AC024560.1, USP11,
TRAF7, DOCK6, BBS2, ENSG00000270202, PPM1H, CCNK, CXXC4, AC007375.3, F5, CTDSPL, POLDIP3, NUP88, NTHL1, GEM, RNU1-67P, ENSG00000200895, ENSG00000230322, ENSG00000267699, SNHG31, ADCY7, ENSG00000254079, MYH11, MAN2C1, NLE1, USP13,
AC242426.3, PGPEP1L, SLC6A4, ATP8A1, PIK3CA, NELFCD, ENSG00000256950, AC244100.4, RPS6P17, CLIP3, ENSG00000273155, TXLNG, OTOP1, STIP1, HIP1R, ENSG00000254140, AOC1, ATL3, TRPM7, KRTCAP2, AL117378.1, SETD1B, FAM3B, AC061961.1, ZDHHC16,
RRM2P2, RNA5SP206, CCDC124, RETREG2, AL138767.1, QRSL1P1, ATP5MFP2, LINC02125, MS4A5, ENSG00000231856, SPSB3, CHMP5, CANT1, ATOX1, LOC105374524, LCK, AC008758.2, BPTF, ENSG00000248161, UTP18, ENSG00000257657, EEF1DP2, MIR1-1, MTMR7, RBBP8,
TMCO6, GPATCH4, S100Z, MIR5682, TEF, ENSG00000233058, MOK, LINC02777, AL357673.2, SNX6, CTNNAL1, Z98884.1, RPS9, ENSG00000263585, MS4A4A, NBAS, KRT87P, TRERF1, GNG11, ENSG00000271938, TMEM151B, ENSG00000243402, HGSNAT, IKZF1, GNG3,
ZNF611, ENSG00000259943, ENSG00000256804, PDAP1, AARS1, CCDC13, TTLL7, SNX17, PRMT5, BCS1L, IFNL4, LOC101929536, ARNT2, RHNO1, LRRC36, FAM66C, AC004543.1, CTPS2, IL6ST, ASNSD1, NPB, RRAS2, BCAM, HOXB3, TRMT13,
HOXC-AS2, RNU6-781P, AP000474.1, SLC18A3, SYAP1, TNK2, NEK2-DT, CD200, ENSG00000231378, DGKG, SLC45A4, FOS, ENSG00000244283, SYTL1, ASXL2, KIF1A, INO80, SBNO1-AS1, MEGF6, AC008572.1, TFAP2A, METTL25, PIBF1, ANO7, PIK3CD,
GOLT1B, LAMA3, SNRNP25, CIP2A, TMPRSS3, LINC00910, DMTN, TNS2-AS1, SRI, LOC100506235, MCMBP, TSPEAR-AS1, ROMO1, LINC01116, ENSG00000280890, GAS2L2, ZNF77, GJB3, SEL1L2, AL360012.1, ENSG00000251112, FNDC3A, ZC3H14, GJA5, NME1-NME2,
SNX13, RN7SKP241, MSC-AS1, ZNHIT3, LINC02043, MKLN1, PICART1, HIF3A, C10orf105, TBILA, PDGFRB, ZNF826P, CFAP69, SNAP29, METTL5, SERTAD2, ZSCAN30, MIR5692A2, RBMS3-AS3, NEK6, WWC2-AS2, KIFC2, ENSG00000262583, ABCG4, MIR623,
ACOT6, CASP9, LCE1B, TWF1, KF456478.1, FLVCR1, JHY, ADAMTS6, ENSG00000236380, SRR, ZNF300P1, BIN1, CHSY1, RAPGEF2, ATXN3, ANKHD1-DT, PDCD11, ITGA4, AC002128.1, SNORD35B, UBXN11, ENSG00000266955, RPL18A, MIR7155, RPL37,
BMP2K, ABT1, KCTD1, ENSG00000279450, ENSG00000272057, ENSG00000274836, CPNE1, DBNL, POLDIP2, ENSG00000272822, LPGAT1, AL592494.2, UBXN1, AL139383.1, ENSG00000249259, PIAS3, PCDH10-DT, CTIF, MPDU1, MRPL35, WDR20, SIRT4, BAZ1A, ZNF676, ENSG00000277527,
GRHPR, PCMT1, RN7SL688P, OR4S1, PRSS2, ENSG00000224277, ICA1, MBD3L1, WHAMM, LRRC37B, DR1, CCDC62, ENSG00000230084, PEX1, ENSG00000241592, ATG4C, LOC100996437, TTI1, ENSG00000253563, ENSG00000260430, ENSG00000187534, NEXN, SPRING1, DPPA4P2, MAMLD1,
HISLA, KDM1A, MACROH2A1, PTPRG, BBS12, TMEM86A, AC015908.4, ENSG00000175779, PCDHGA9, SYNC, GLRX5, LGR4, EXT2, BRCC3, PTRHD1, CHKA, ENSG00000243514, CDC23, TBC1D9B, TBCB, ENSG00000269584, TSNAX, SERPINI1, RNU6-1315P, ENSG00000256717,
AC093503.1, ENSG00000267532, AC100835.1, AC009262.1, AKAP1, NFXL1, ENSG00000228404, ENSG00000273352, TPD52L1, ENSG00000186448, TPSG1, RNU6-1095P, AC138512.1, VRK2, POM121L2, LAMB1, PPM1G, AFF3, AC009630.2, AC084125.1, ENSG00000260036, ABALON, MICOS10, LOC105371090, SETD9,
SNX1, IKZF4, EID2, ARSH, ENSG00000242440, AC118553.1, ENSG00000237025, ENSG00000248101, TLDC2, OLIG1, NTRK1, LINC03008, ENSG00000254554, LINC02774, PIWIL2, HFE, MIR4508, HADHB, AGBL4, RPL18P10, PAFAH2, ENSG00000226783, ENSG00000235876, CCR4, AP003774.1,
ITLN2, MCCC1, PRR7, LRP4-AS1, SGSM3, NDUFC2-KCTD14, ENSG00000277694, FBXO10, PHAX, ENSG00000279744, ZBTB44-DT, KRT81, AP5B1, SPRY4, AL133406.3, TAMALIN, LINC02611, ENSG00000260000, AIFM1, SNORD54, MGST3, WIF1, IFI35, MTFR1, ANKEF1,
CNOT6, ITGA7, SPEG, RABL3, HS3ST3B1, LINC01431, SLCO5A1-AS1, QRICH2, ENSG00000283549, BLZF1, MLLT3, ENSG00000261220, RGMB-AS1, DERL3, ENSG00000230258, ZNF880, MANBA, ENSG00000181222, ENSG00000226440, AASDHPPT, CHRM1-AS1, USP28, ANKRD13B, PXN, RN7SK,
ENSG00000228201, ENSG00000228518, FNIP1, AK1, ENSG00000231881, UFD1, NMB, GASK1B, COL1A1, AF233439.2, RNU11, HSD17B7, CA12, ENSG00000260678, PRR23A, RNF207, ENSG00000242444, TBC1D17, ZNF670, RNF14, ENSG00000256937, AC026471.3, R3HDM2-DT, OSBPL5, ERFE,
PCLO, ENSG00000262791, AP000547.3, LCE3A, B4GALNT3, GDF7, SEMA3D, TERF1, ENSG00000250620, RNU6-916P, RPL21P87, MMGT1, NOX1, AP000842.1, ALG1L10P, CIMIP4, ENSG00000242741, FECH, LINC02997, ENSG00000280414, ENSG00000264040, ADGRA3, ENSG00000227910, ACACA, ENSG00000239969,
LGALS12, QRSL1, CR559946.1, CASZ1, SNHG17, LOC101929488, FOXP2, SEBOX, HTR5BP, USP45, CEP76, MARCHF9, AC127521.1, AC118658.1, MCTP1, ENSG00000279753, GMNC, FP325332.1, KCTD11, ENSG00000228917, POU6F2, F8, FAM229B, ATP6V0D1-DT, RNA5SP377,
MICU1, APC2, UGDH-AS1, PTP4A2, AC099786.3, NR4A3, ENSG00000260905, NMRAL2P, FOXK1, STOX1, ENSG00000280407, TIMM9, WDR24, RPS15P5, ENSG00000213032, MIR324, TIAM2, ENSG00000275945, KIF2B, TMC4, AADACL3, UNKL-AS1, TMOD2, TTC36-AS1, MAP3K1,
CCDC149, ANKRD55-AS1, ENSG00000268266, GGH, ENSG00000275480, ENSG00000249540, ZNF525, RPS6P1, GRIK5, LOC124904478, EML4, BRD10, TNNC2, RPS3AP24, PLCB2, MIF, NDUFB4, AC024361.3, CEP128, ENSG00000224993, PDS5A, RPL31P41, RIPOR2, SLC39A11, SNHG16,
ENSG00000233529, NDC80, PRPH, ZNF484, LRRC71, EXOC1L, ILF3-DT, TMPRSS9, OLFM1, ZNF229, FAM86KP, SSH3, RAB8A, BRMS1, LNPK, ENSG00000257808, ENSG00000226212, GRHL3, PTCRA, SLC39A7, B3GNT2, ENSG00000271115, DHODH, SH2B1, CLIC1,
VPS33B-DT, AP003174.1, KIF5A, AC010761.6, GEMIN7, PARVG, ACADM, RAB11FIP2, ENSG00000254119, AC015871.4, RUBCN, BRPF3, AL132857.1, ENSG00000279575, TFB2M, EVI2B, AGL, DISP3, MIR489, ZNFX1, FALEC, MTF2, TRPM3, AP000894.4, ACP4,
GDF2, TAC1, TAX1BP3, ENSG00000255763, IQANK1, VARS2, KAT2B, TRIM7, SNORA69, MOS, ENSG00000278708, LRRC41, PRSS36, SLC25A16, LZTR1, CISTR, FGF9, MIR1270, AL356740.3, SERPINB6, ENO3, DPAGT1, GPX8, TM2D1, SPRY3,
ENSG00000229060, ZC2HC1C, ANKAR, LEP, ENSG00000266076, ENSG00000217527, TGFBR3L, PDE7B, RNU6-1028P, ALKBH5, CHKB-CPT1B, ANKDD1A, KIAA1191, SSBP3P5, LOC441887, LINC00856, SLFN13, RCE1, SERBP1, WNK4, SH3D19, ENSG00000254342, ZNF689, CCAR1, IGFBP5,
CNR1, INTS8, SOCS2, PIGK, LINC02212, AL023806.1, ENSG00000254427, OSER1-DT, MIR759, ENSG00000260892, ABHD12, IPO9-AS1, AL157786.1, TRGV9, COG6, IFT70B, PCOLCE-AS1, DIDO1, COPS8-DT, ASTL, UBE2Q1, RETREG3, RNU6-725P, ASCL5, CDH18-AS1,
DLGAP1, BCAS2, FBXO36, SLC2A1-DT, AC008736.2, KCND3-AS1, SERTM1, COL24A1, UCHL1-DT, AC018521.4, R3HCC1L, SMIM1, SLC43A2, LRSAM1, PIGO-AS1, ATL2, CENPA, PSMD10, MIMS2, POLG2, RARRES2P6, HSDL2, ENSG00000271192, CAPN12, PRSS23,
PRPF8, ENSG00000253133, LRP2BP, ENSG00000254328, RANBP6, MBTPS1, CDC26, ENSG00000259404, LINC01826, TMEM44, ZNF600, LIFR-AS1, GXYLT1P5, EPB42, AC084864.1, LINC03014, KLF15, ENSG00000255358, REXO5, INSYN2B, SYP, CDK11A, AC010980.1, ENSG00000232081, PDCD1,
TP53, LINC01339, CDH4, FAM222B, SCFD1, ENSG00000269533, AC026523.1, ENSG00000226977, MYO15A, TTC33, ENSG00000260123, AC015813.1, LIN7B, AP002478.2, AC012531.1, SGPL1, LOC105369515, PRPF19, ENSG00000277602, AMPD2, MYCBP, ENSG00000224860, PTGES3, ATP6V1G2-DDX39B, ENSG00000283196,
FADS3, LINC02772, ENSG00000233396, AC092687.2, UBA2, MGAT4C, ENSG00000267597, AC106820.4, ENSG00000214067, E2F3, C19orf38, AL353771.1, AC068672.3, ENSG00000169084, PSMB1, RCOR1, MAP7-AS1, RN7SL672P, SPRTN, ENSG00000255292, APOBEC3B, ENSG00000217643, NOX5, ZNF503, SAP25,
ENSG00000276116, APEX2, ENSG00000132204, ENSG00000254732, DDIT4-AS1, AC022150.1, SP110, KLHL29, MTCO3P46, CDCA7, RPL32P30, FGF13, DLGAP2, MRPL17, GARS1, AL354977.2, ZFP91, ADAM8, PPIEL, ENSG00000232412, ENSG00000245958, KRTAP10-2, ATP6V1G2, RGS22, MYRF,
VPS50, MIR183, FAM185A, AC124069.1, TEDC1, BPIFB4, ST6GAL2, B4GALNT4, EXOSC8P1, CEBPZOS, RAP2C, BMF, ENSG00000260602, APELA, GZMK, ENSG00000232947, RNA5SP440, ENSG00000250114, BST2, APLN, BTG1, TRIM61, AC003101.2, AC027682.6, LEF1,
AC006460.1, AP4M1, CKAP2, RAB40B, SHC2, CCDC69, ENSG00000237842, ADAM11, ENSG00000259031, HESX1, RASSF1-AS1, ALDH18A1, TCAF1, LTB4R2, AL445288.1, ARLNC1, ENSG00000262920, ENSG00000227175, DLG2, ZNF438, LATS1, TMEM125, TDRD12, RGS18, ENSG00000237606,
SMIM26, FOXN3P1, TRH, ENSG00000232389, MIR141, ENSG00000271086, RASGRP1, SEPTIN7P6, DGAT1, TRABD2B, PAH, ARMH4, CA13, CLINT1, LRFN3, FYCO1, TOP3A, NOC3L, ENSG00000261437, SNAP91, GFAP, AC007405.3, CRLF3, HAUS8, TRAM1L1,
MAEA, AL031716.1, TSR2, ROCK1, ELP1, RN7SL4P, INTU, NAA20, TOMM22, AC025766.1, AC009495.3, EZR, FBXO2, TAF15, ENSG00000213642, ENSG00000242990, IPO11, WWTR1, LOC100128833, ENSG00000225760, ENSG00000265798, UBE2I, PLAAT4, PPM1D, ENSG00000260156,
ARSD, RANP9, POLRMT, TFAM, ENSG00000278982, LOC124906348, KLHL26, RNA5-8SP2, DACT3-AS1, ENSG00000224861, AL392023.1, ASNS, WIPI2, PUDP, NINJ2, PCDHA14, ENSG00000278957, MED27, SRD5A3-AS1, RLF, ENSG00000241695, TMEM123-DT, ABCC5-AS1, ARHGAP8, MRPS12,
FOXN4, RNA5SP66, FOXA3, AL451069.2, MIPEPP3, RPP30, RNF5, APOC2, ZNF554, LAMB3, STK4-DT, LAMP5-AS1, MRPL54, UNC13A, CFLAR, RBM39P1, ENSG00000238275, PARD6A, NOTCH2P1, ZNF675, ZNF561, ANKRD46, FGF22, TNFSF11, ENSG00000244490,
LINC01359, AGBL5, SNRPA1, ENSG00000264488, RPS2P10, DISP1, SCARA3, RTL8B, GARNL3, ENSG00000233868, ZNF232, NDUFA6-DT, RRAGA, HMBS, IRX5, CAPN8, ARMH3, MIR1915, RBM15B, SNORA80D, SLC46A3, AC084346.1, LINC02688, ENSG00000243501, AC084082.1,
USP18, DHH-AS1, GPR199P, ARHGDIA, APIP, KIAA1586, LOC442427, ENSG00000257126, EID2B, PMFBP1, UROC1, HPGDS, CLTCL1, CELF1, ENSG00000272135, REEP2, ENSG00000257052, ADRA1B, TRAJ7, ENSG00000272508, IFNGR1, FGF4, F2RL1, PCED1CP, POLR2L,
HAGLR, RUFY3, DHTKD1, METAP1, SYCE1, CD99L2, ENSG00000188646, TRIM29, SNORA50C, PRKY, DSCR10, PLD3, GPR65, KCNJ4, OPN3, YME1L1, AC010907.2, ENSG00000266013, ENSG00000241641, ENSG00000275559, GCLM, SLC45A2, CALB2, LAD1, SCAF4,
ZFAND6, RTP5, SLC16A7, ZIM2, AC026202.3, ENSG00000227706, PFN1, CMTM6, BICRA-AS2, LINC01535, ENSG00000267332, ST3GAL3, RPS10P2, ENSG00000273800, SMAD2, SOCS1, WDR5B, LINC01433, COQ2, AAMDC, ENSG00000249209, GLE1, INHBE, AL691432.2, LINC02293,
COL8A1, ZNF460-AS1, ALDOA, RNA5SP55, ZNF496, MIR3678, ENKD1, EIF2AK2, DCP1B, CSPG5, NR2C2, PCDH15, GML, KRT8, INSC, NRK, MZF1, TGFBI, AC112907.1, GSAP, SOCS2-AS1, PLSCR2, BRCA1, ENSG00000259221, KCNS1,
LRRC7, METTL2B, CGN, LINC01331, ENSG00000248539, NOL8, ZNF347, RARG, AC005993.1, RNA5SP232, ENSG00000277572, ISX, WBP11, ZDHHC24, ENSG00000263917, ENSG00000218980, LINC01973, WDR89, RN7SL824P, ENSG00000224888, VTRNA2-1, CFAP184, RPL7P45, GNL2, PTCD3,
ZNF337, ZNF430, AC084809.1, LINC01163, NUP93, SSR2, RPS6KB2, MIR499B, CCDC138, ENO1, ENSG00000274922, ENSG00000258982, AC009950.1, TMEM150A, ADGB-DT, PRNT, YBEY, ZC3H18, CDKL4, TIAM1-AS1, NCOA7, EVX1, ENSG00000213131, TMEM60, AC008659.1,
TNFRSF19, RPS8, ALYREF, PLPP3, AP000282.1, HDIP1, COG2, FITM1, SLC25A40, RASSF8-AS1, RNU6-6P, LINC01148, AC025031.4, NR2F2, RPL17P17, LINC01767, ENSG00000279368, LINC02757, GTF2IRD2B, CLBA1, ENSG00000120341, NRXN1, LAMC3, ENSG00000269019, ENSG00000255760,
ATG2A, ENSG00000264431, ZBTB26, LCLAT1, CDK10, ALDH2, MIR571, ENSG00000258967, RCAN3, ENSG00000243085, NLGN4X, AC087672.1, STAG2, ENSG00000273720, RUSC1-AS1, TWIST2, SS18L1, ENSG00000253483, AMIGO3, KIF18B, GRIP2, FOXD3, AL122023.1, ITGB5, CSAD,
USP34, AC127002.2, FBRSL1, GMEB2, KCNK7, ENSG00000248795, CYP4F35P, TAF2, EN2, ENSG00000236580, AL731684.1, HBB, RBM23, CTSL, TNFAIP3, CRACDL, SNORA71E, RPL21P84, XKR4, REL-DT, MPIG6B, HSD17B6, AC005606.2, SOHLH2, NDUFAF7,
CHST1, RNU6-951P, TCEA3, AC024651.2, ENSG00000231294, ENSG00000225650, PPCDC, LINC02284, BACC1, ENSG00000226415, ECI1, BNC1, EEF1AKMT2, DDX18, DMP1-AS1, ACADVL, SOBP, CPSF6, EPHB1, GNS, BNIP3P47, ENSG00000235994, RAD21L1, ENSG00000224043, YTHDC2,
ENSG00000279401, RN7SL52P, ENSG00000105793, SAMD9, RPGR, TNRC6A, ENSG00000254680, FIRRM, KCNB1, SLC38A4-AS1, TBC1D22A, RNPEPL1, FSD1, MFAP3, TMEM39A, PNPT1, GINS4, ABL2, AC005381.1, HS3ST6, AL353801.2, RRN3P1, HNRNPH3, ENSG00000242136, ABI2,
TMEM107, KCNIP2-AS1, AFTPH, RPL7AP26, APOE, LHFPL6, SYCE1L, TMEM11-DT, GLRA1, SNX24, ALG13, ENSG00000216687, HSPA4L, EML2, SNORA53, RAD9B, LOC100288073, TMEM204, RHBDF2, ENSG00000248676, GAPDH, ENSG00000226822, ATP6V1E2, ENSG00000259522, MTND5P2,
ENSG00000261553, ENSG00000254610, SYT16, XIST, GRIA3, SYN1, GBX1, MIR5191, ENSG00000235822, PLCH2, ACO1, AC092143.2, ENSG00000235021, NEDD9, ENSG00000232044, GFOD3P, LAMA5-AS1, GPR156, ARL6, ENSG00000188185, ZCCHC14, UGDH, NEUROD1, TP53BP1, SYNM,
RNF185, ZNF385C, NF1, PDF, CNTNAP2, ZNF865, ZNF76, ENSG00000237242, DUX4L33, CASP10, AC011468.1, MAP4, INTS5, ENSG00000258193, PIGV, ENSG00000218226, AC245014.1, ENSG00000254489, ZNF382, RNU5E-1, BLOC1S4, TMA7B, PDE4DIPP6, AC013394.1, ATP5PB,
GRSF1, GUK1, C12orf57, ERG28, KRT18P41, AC092127.1, NAGPA, SERTAD4, TENM4, AC004706.1, ABHD16A, METTL2A, MYEF2, MLF2, AQP4, AC027279.2, DNAAF9, CMTM5, MICAL1, COQ6, C1QTNF7-AS1, NKAIN1, AL035427.1, ENSG00000230647, NKX3-1,
IRX4, EML3, ROCK2, TMTC4, PARD3, ERAS, ENSG00000255909, ENSG00000277782, UTP4, RMND5B, LOC124903670, UMAD1, ENSG00000230535, LINC02798, ENSG00000277922, SPAG9, ENSG00000225979, KIAA1328, CTCFL, MTMR14, NUP98, TLCD1, RPL7AP37, ABR, MOSPD3,
PGBD1, AMD1, APLNR, TATDN1, CHST8, ZNF816, EZH2, SQLE-DT, ENDOV, HINT3, NCOR2, LIG1, LXN, GNA12, RNASEH2A, TP53INP1, CHRNB1, GCNT7, SPSB4, ENSG00000231909, CCDC154, CAMSAP1, AC005229.4, ENSG00000230313, TMEM141,
NFAM1, LINC02018, AUNIP, SPTBN4, OLR1, BORCS8, MSANTD1, ENSG00000223458, RN7SL832P, AC106037.3, NIFK, ZXDC, AC008581.1, RANGAP1, ENSG00000253695, PLEKHA8, ENSG00000232554, CEP57L1, ZNF764, NUP85, ENSG00000279803, CCDC57, ZNF205, CCL19, ENSG00000267396,
TPRG1, ZRANB2, SAPCD2, RXYLT1, NUP43, ENSG00000262302, ENSG00000251026, NCEH1, TIAM1, KCNMA1, CBLN1, TEX55, SSNA1, GDAP1L1, STARD6, RBM8A, AC009570.1, GCNT2, AC245052.1, ST8SIA6-AS1, AC022874.1, PIP5KL1, GRM2, ULK4P1, OCIAD2,
ENSG00000264300, PSME2, MAPK8IP2, AL160290.1, TNFSF10, RCOR2, ENSG00000275630, RNA5SP178, ZBTB14, CCL28, ENSG00000279166, TRDMT1, UGCG, IGBP1, KDM4D, AL136181.1, TTLL3, RN7SL26P, AJ009632.2, MYO1B-AS1, AC027307.1, AL033528.2, AC133961.1, ENSG00000260742, IL20RA,
ENSG00000260537, PFN2, PHOSPHO1, NRGN, PEA15, CDC42BPA, ARF5, RASAL2, SPTSSA, ZNF354A, PRKAG2, CORO2A, HIGD1A, SMARCAD1-DT, RIC3, TIMM23, IL17C, ACTR5, AC005342.1, EIF2A, AL732437.1, RALGPS1, RPL7P25, WASHC3, ARHGEF3,
CGRRF1, ATP5MF, AL031665.2, LLPH-DT, USP46, DDX11L10, CLK4, LOC100422549, POLE2, GUSB, ENSG00000267733, ENSG00000258981, RPRD1B, BNIP3P38, LOC100128939, ENSG00000241532, YY1, MRO, AC083806.3, KCNJ2-AS1, DMRTA1, FSD2, EEF1A2, TP53TG5, ENSG00000228519,
FAM78A, H2AC7, ARID4A, ENSG00000232725, ENSG00000251284, MIR7152, FTMT, HHIP-AS1, RFPL3, ENSG00000228589, ENSG00000251450, MYD88, ERLIN2, HCN3, VIM, ENTPD4, ENSG00000198948, SINHCAF, SMC4, VTA1, SLC60A2, SLC15A3, DYNC1H1, HYOU1, THUMPD3-AS1,
PLD4, DCAF15, KIN, PGGT1B, ARHGEF26, KHNYN, ENSG00000231503, POU3F2, LOC124902280, CHAMP1, BPGM, MIR323B, MTMR3, EVI5L, TPGS1, INPP5K, ENSG00000235240, ENSG00000259854, BLOC1S6, ENSG00000246877, ATP6AP1, DNM2, ENSG00000243518, OR2I1, MAP3K7CL,
RCAN2-DT, RNA5SP488, TMEM229A, AC011450.1, PALM2, GNPNAT1, ENSG00000269026, KLF7, DIPK2A, LOC105373888, ATAD5, PAPOLA, RFC4, FAM180A, CRELD2, AL110115.2, ENSG00000228261, CLCN5, LOC105369885, ENSG00000237380, FAAH, MKKS, KICS2, AC074029.3, RNPS1,
ENSG00000241622, ZNF514, CCDC68, SLC9A6, ENSG00000267624, GTF2E1, DCUN1D3, CCM2, FOXO3B, CSGALNACT2-DT, ENSG00000235513, GAS8-AS1, ENSG00000257360, S100A10, NPHP3-AS1, RNU7-14P, MAD1L1, IST1, TTYH3, ARAP3, CCDC142, ENSG00000258633, BBS7, REN, MXRA5,
USP40, ZBTB20-AS4, NSUN7, NECAB1, VMP1, SLCO6A1, MIR6803, DAPK3, ZNF517, AC083841.3, STAG1, AGRN, AP4B1, AC007496.1, SSUH2, ENSG00000222448, EIF2B5, DCAF7, RMND1, MYOD1, SLC12A9-AS1, ENSG00000231991, AKAP11, CCDC13-AS2, CPPED1,
LOC107985433, ENSG00000276868, AC125613.1, ENSG00000225580, KIF27, TNKS, ENSG00000259413, CDCA4, CCDC47, ENSG00000228330, CD164L2, ZNF615, ENSG00000254502, CCL3-AS1, LINC02552, LCN10, KMO, IGSF10, FAM181B, VCAM1, PDCL, ENSG00000249887, MIR223HG, DHX35, ZNF556,
ASPA, JTB-DT, TNXB, MCHR2-AS1, ENSG00000213201, RAB30-DT, MIR4432HG, RTN4R, AGBL5-AS1, OTUD3, PRXL2A, IGF2-AS, TMED5, PARP3, ORMDL3, ZFP36L2, SF3B4, ENSG00000263627, MARCHF3, VWC2L, E2F7, PATL2, WDR77, ATP4A, ACAD8,
ENSG00000251187, LOC100421173, PDGFRL, NPIPA1, LMX1B-DT, ZC3H3, CTDSPL2, MIR4453HG, ADIPOR1, LOC107984918, SMC1A, AP001476.1, PCDHGA2, LOC105369728, NDUFB10, UMODL1, STX12, CALCOCO2, ZNF821, UBE2D1, SIDT1, UNC93A, NBEAL2, MAN1A1, C3orf85,
ENSG00000233716, KIAA1143, FMR1, ENSG00000240002, NAXEP2, PEX6, COL7A1, BCRP2, NACAP10, SLC24A3, ENSG00000232549, MLXIP, ENSG00000260669, ENSG00000180105, ENSG00000234844, ENSG00000279528, ZNF511-PRAP1, ENSG00000270876, FREM3, PRDM14, OCEL1, KCTD15, PNKD, ENSG00000280020, GPC1,
MCTP2, CEACAM3, ZNF649-AS1, ENSG00000239265, AL157762.1, AL450306.1, RN7SL19P, FIGNL1, APH1A, MYT1L, SPRED3, LOC780529, KIF26B, CALR3, TERB1, GSTM1, AC020900.1, AL158055.1, SPART-AS1, ENSG00000269179, CPNE8, ENSG00000258957, FBXO39, MEGF8, LNP1,
TRGV11, AL008729.2, DPP8, FLNC-AS1, LINC01497, LINC02739, TAF1A, AL132801.1, AC100768.1, ATP1B3, RNU6-218P, COL5A3, FKBP11, DDX4, EMCN, GPT, NDFIP2, PGK1, ENSG00000279362, GOT1, CKAP5, SHOX2, AL157938.2, ENSG00000230690, PKHD1L1,
LINC02276, KDM2B, ENSG00000233672, LEAP2, ENSG00000248926, VWA5B2, U2AF2, PPID, AF121898.1, USP25, AC137579.1, LOC105374796, RPS15AP40, RPL13AP13, TLR6, TOB2, GALNT6, GNAI1, ENSG00000251735, ENSG00000232793, ENSG00000271253, ANXA4, MIR1227, ENSG00000273066, AC015917.2,
FREM1, LINC00606, AF241728.1, MTHFD2L, RAB11B-AS1, LOC105375610, NSUN2, RPL23AP51, TMEM219, TRIM69, ENSG00000227243, ENSG00000204894, SLC22A4, MLLT11, AC025437.5, ARHGEF17, RGP1, SPATA13, NAA30, CHST10, TTC12-DT, CARD9, ABTB2, MAP2, GABRA4,
SLC49A4, WDR90, IL36B, ENSG00000250174, H4C5, MT-RNR1, RCC2-AS1, NANP, AC006511.4, COX6B2, LOC105374428, SRSF4, EGFL8, ANKRD60, PRPF38AP2, ABCD1P2, TLR3, RPL23AP77, AL359643.2, AK7, SMAD3-AS1, LPCAT2BP, TTLL10, ITM2C, FRG1HP,
LINC01229, SPATA22, PHF5AP4, ENSG00000258741, AC004771.4, AC092468.1, SMG7, SIGLEC8, ZEB2-AS1, LINC02175, SLC35F2, RN7SL526P, ENSG00000250966, PJA2, MRNIP-DT, ENSG00000229497, AQR, DOCK7-DT, CCDC25, FIGLA, AC006042.4, RPEL1, RNU2-9P, PCTP, RNA5SP493,
CMAHP, ENSG00000237539, PARD6B, RPL21P42, MSLN, ZNF8-ERVK3-1, C8G, DNAJC21, WDR45B, LOC100422528, MRTO4, USO1, ENSG00000225255, KHDC1, PNPLA8, KATNA1, CEBPZ, TAFA5, ZNF641, FAM43A, ABCB8, SNORD45C, AVIL, DDIAS, ENSG00000265982,
HECA, MIR548AL, CDIP1, AC005736.2, MS4A1, AC006449.1, ENSG00000262728, ENSG00000253218, ERMAP, CTNNA1-AS1, IFFO2, PIK3CB, ENSG00000188801, EBLN3P, LOC124904072, ENSG00000232491, SPECC1, MIR6753, UPK1B, C10orf67, EXOSC2, MEA1, ENSG00000278050, ENSG00000225638, C1QTNF4,
TMED7-TICAM2, IFT56, RC3H1-DT, LINC00536, ENPP4, AC034238.2, AARSD1, HSPB2-C11orf52, MIR4749, AP1B1, TAF7, ZNF571, FGFR2, ENSG00000228626, JRK, ENSG00000239944, MAPRE3, ISM1, RTL8C, RN7SKP57, LOC124904137, RPRD2, UBXN10-AS1, ACOT13, CTNND1,
LOC110467523, ENSG00000267314, ODR4, ENSG00000269921, ENSG00000270604, ARHGAP9, SCARF2, ATP6V0A1, ENSG00000231188, ENSG00000279791, EIF5B, FBXW2, METTL6, DEFB109F, MMAB, IMPA1, INHA, NUDC, DVL2, ENSG00000267648, NPFFR1, CNOT2, GTSF1, SLC16A1, ENSG00000250574,
XPNPEP1, TSPAN5, RHOH, SLC12A2, MVB12A, ENSG00000263312, HOXD12, SFTA2, AFF2, FBXO16, DCAF6, LY6L, ENSG00000177738, DXO, MTURN, MFSD6, CIAO1, ENSG00000213228, STUB1, PPIA, LOC105377797, SMPD3, ENSG00000267717, OPTN, ZNF492,
LOC646665, ESPL1, CCSER2, AC005224.1, STXBP3, RPL21P45, ENSG00000279637, UBXN6, ENSG00000266865, OAS2, PLA2G4B, CDCP2, ASAP1, DZANK1, KPNA4P1, CLP1, LRRC52-AS1, UNK, RPL13AP5, AL512288.1, SLC25A5-AS1, RORB, ODAD4, ST8SIA6, ENSG00000261416,
ENSG00000279394, FASTKD3, HARBI1, ZFAND2A, CFAP58, AL645939.4, NPEPPS, QSOX2, LOC124900193, TRAM2-AS1, AP1M1, ENSG00000231170, LINC02026, CLK3, PPP6R3, NIFKP2, MSI2, AKAP12, SACM1L, AC044849.1, GALNT2, KRT16P6, ENSG00000259053, SNORD14, PROCA1,
RBM11, LINC00473, ZNF582-DT, CERS6-AS1, TMEM235, LIMS1, C9orf152, METTL14, SNORD116-10, AC061709.2, DNAJB11, CFAP144, PCSK4, CHRNA4, ENSG00000254929, ASH2L, CCT6A, LOC105370103, AC011005.4, PTGES, LCE4A, RELL2, MCM10, AC068205.1, PVALB,
ENSG00000259130, AC093702.1, DPPA3P7, SPAG1, GTF3C3, RASSF8, LOC124900430, SLC25A47, SIRAL2, PRDM8, DHRS3, GLUD1P3, GPRIN1, LIMCH1, CNTNAP5, CEP350, CFB, AL353622.2, NAV2, ARMC6, AC040174.1, ENSG00000260702, SGK1, ENSG00000213160, ENSG00000216676,
ENSG00000227097, DERA, ENSG00000255642, PTPN20, ZNF768, ENSG00000273030, STK4, RNU7-65P, PET100, ZDHHC7, AC016773.1, ENSG00000234283, TCF19, ZNF24, KNDC1, PCSK5, COLCA1, LINC01960, ZNF69, AC090844.2, AC137894.1, FAM237B, ENSG00000258230, RN7SL471P, RBM27,
ENSG00000260157, DCUN1D1, PHLDA3, ENSG00000280388, RNU6-924P, HDAC6, HMCN2, PI16, GSR, MIR493, ENSG00000231392, LOC124900209, CCZ1B, STAP2, EDC4, ADAMDEC1, AC097372.1, TRGV3, THEM5, CCPG1, GOPC, MMP11, EDC3, UBR5, AL049871.1,
ENSG00000231424, DNASE2, AC002456.1, AC008750.5, ZNF491, ENSG00000231793, PRELID1, CEP68, ENSG00000253125, ENSG00000283529, ENSG00000249266, PCDHB10, ITPRID2, TRBV30, MYB, JUND, MXRA8, MX1, ENSG00000259675, GARIN3P1, ARL4C, PRUNE2, ENSG00000241411, ENSG00000254190, RNA5SP331,
LINC01815, IRF5, ERICH3, DNAH17, DNER, AL360270.3, AC104985.1, KRT18P58, ENSG00000282501, CLEC4A, ENSG00000257155, SLC68A1, PTGR1, FSBP, HSF2BP, BDP1, SALL3, ENSG00000223799, IFITM2, WBP4, MON1A, OXCT1, AQP1, MST1L, PGP,
NPHP3-ACAD11, ENSG00000276859, IPPK, RN7SL813P, MRPS14, ELOVL6, MIR4539, LOC124900217, RNF122, C1GALT1P3, DACT1, NPM3, AL353803.2, ZCCHC18, CSRP3, DOHH, ENSG00000259088, RHPN1-AS1, ENSG00000254348, ASPH, ALG14, TRIP6, SPMIP6, CPNE3, BAG1,
RN7SKP179, SNORC, PRDM9, USP27X-DT, TIGD3, DNAJC14, MYL7, ELF1, BTBD3, AKR1D1, PPIGP1, SACK1B, LOC340512, ZBTB34, CLTC, TIMM8B, GFUS, AC007998.4, DSEL, AC093591.2, BOLA2B, PSMA8, ATP5F1A, RPS10P8, MAP1LC3B

Factor: TRIM28 (tripartite motif containing 28)
